cholesterol efflux
Drosophila melanogaster, Gene Ontology annotations

The directed movement of cholesterol, cholest-5-en-3-beta-ol, out of a cell or organelle.

Identifier: GO:0033344
Synonyms: cholesterol export
Parent terms: is a cholesterol transport
Aspect: biological process
Evidence codes: IBA biological aspect of ancestor; ISS sequence or structural similarity

Genes annotated directly (2):
- Npc1a (Niemann-Pick type C-1a): involved in, ISS
- CG11069 (uncharacterized protein): involved in, IBA
